Disease: Pseudomonas Infections
Species: Homo sapiens
Database: Rat Genome Database disease ontology annotations
Description: Infections with bacteria of the genus PSEUDOMONAS.
Identifier: DOID:9007417
Synonyms: Pseudomonas Infection
Parent terms: is a Gram-Negative Bacterial Infections
Evidence codes: EXP inferred from experiment; IAGP association of genotype and phenotype; IDA direct assay; IEP expression pattern; IGI genetic interaction; ISO sequence orthology

Genes annotated directly (39):
- CCL5 (C-C motif chemokine ligand 5): ISO PMID:20720199 | treatment, ISO PMID:27175332
- HLA-DQA1 (major histocompatibility complex, class II, DQ alpha 1): IAGP PMID:10228112
- IL13 (interleukin 13): IEP PMID:16387607
- IL6 (interleukin 6): treatment, ISO PMID:27175332
- IL27 (interleukin 27): ameliorates, ISO PMID:25074706
- TLR5 (toll like receptor 5): ISO PMID:20566829
- FUT2 (fucosyltransferase 2 (H blood group)): IAGP PMID:27503233
- MBL2 (mannose binding lectin 2): onset, IEP PMID:20068595
- PTX3 (pentraxin 3): susceptibility, IAGP PMID:20927127
- FGF2 (fibroblast growth factor 2): treatment, IDA PMID:26617350
- ABO (ABO, alpha 1-3-N-acetylgalactosaminyltransferase and alpha 1-3-galactosyltransferase): susceptibility, IAGP PMID:22464692
- ANXA2 (annexin A2): severity, ISO PMID:26371245
- CCL17 (C-C motif chemokine ligand 17): IEP PMID:16387607
- TNFRSF1A (TNF receptor superfamily member 1A): ISO PMID:20448050
- CRP (C-reactive protein): IDA PMID:22864910; ISO PMID:19561148
- GSTP1 (glutathione S-transferase pi 1): susceptibility, IAGP PMID:18976645
- SFTPB (surfactant protein B): ameliorates, IDA PMID:20007532
- IL24 (interleukin 24): IEP PMID:19399182
- GSTA4 (glutathione S-transferase alpha 4): susceptibility, ISO PMID:22038048
- SLC6A14 (solute carrier family 6 member 14): IGI PMID:28756021; IGI PMID:29635781
- IL33 (interleukin 33): ISO PMID:28401938
- SLC9A3 (solute carrier family 9 member A3): IGI PMID:29635781
- DEFB1 (defensin beta 1): susceptibility, IAGP PMID:17960157
- MAPK8 (mitogen-activated protein kinase 8): ameliorates, ISO PMID:27506464
- IRAK3 (interleukin 1 receptor associated kinase 3): severity, ISO PMID:16917541
- IL1RN (interleukin 1 receptor antagonist): IEP PMID:8327288
- PTEN (phosphatase and tensin homolog): exacerbates, ISO PMID:29246444
- DCTN4 (dynactin subunit 4): EXP from CTD PMID:22772370
- SLC26A9 (solute carrier family 26 member 9): IGI PMID:29635781
- FGF7 (fibroblast growth factor 7): treatment, IDA PMID:11076810
- KLRK1 (killer cell lectin like receptor K1): ISO PMID:18832705
- CFTR (CF transmembrane conductance regulator): IGI PMID:28756021; IGI PMID:29635781; ISO PMID:11390493; 1 more
- FCGR2A (Fc gamma receptor IIa): IAGP PMID:15367919
- TNF (tumor necrosis factor): treatment, IDA PMID:7923933; ISO PMID:27175332; ISO PMID:8168971
- CXCL8 (C-X-C motif chemokine ligand 8): treatment, ISO PMID:27175332
- CHIT1 (chitinase 1): ISO PMID:29891554
- CXCR1 (C-X-C motif chemokine receptor 1): treatment, IDA PMID:18059279
- CSF2 (colony stimulating factor 2): treatment, ISO PMID:1966550
- IL1B (interleukin 1 beta): treatment, IDA PMID:7486912; IDA PMID:7923933

Shown not to apply (1):
- DEFB1 : no association, IAGP PMID:15820309; IAGP PMID:20193032
